Organism: Mus musculus
Source: Gene Ontology annotations
Aspect: molecular function
Evidence codes: IBA biological aspect of ancestor; IDA direct assay; IEA electronic annotation; IPI physical interaction; ISO sequence orthology

Genes annotated directly (7):
- Bbs1 (Bardet-Biedl syndrome 1): enables, ISO; IBA; IEA
- Ccnb1 (cyclin B1): enables, IEA; ISO
- Dhh (desert hedgehog): enables, IPI with UniProtKB:Q13635 PMID:9811851; IPI with UniProtKB:Q9Y6C5 PMID:9811851; IBA; IEA; 1 more
- Ihh (Indian hedgehog): enables, IPI with UniProtKB:Q13635 PMID:9811851; IPI with UniProtKB:Q9Y6C5 PMID:9811851; IBA; IEA; 1 more
- Ptch1: enables, IDA PMID:10500113
- Shh (sonic hedgehog signaling molecule): enables, IPI with Ptch1 PMID:10500113; IPI with UniProtKB:Q13635 PMID:9811851; IPI with UniProtKB:Q9Y6C5 PMID:9811851; IBA; 2 more
- Smo (smoothened, frizzled class receptor): enables, IBA; IEA; ISO

GO term: patched binding
Binding to a patched (ptc) protein, a receptor for hedgehog proteins.
Identifier: GO:0005113
Synonyms: ptc binding
Parent terms: is a signaling receptor binding
